Organism: Mus musculus
Source: miEAA, NPInter mature

microRNAs (11):
mmu-miR-500-3p, mmu-miR-497a-5p, mmu-miR-370-3p, mmu-miR-7061-3p, mmu-miR-1192, mmu-miR-136-5p, mmu-miR-188-5p, mmu-miR-495-3p, mmu-miR-7a-5p, mmu-miR-154-5p, mmu-miR-339-5p

microRNA set: NONMMUG034300
